# conjugate gaze palsy

Organism: Homo sapiens
Source: Rat Genome Database disease ontology annotations
Evidence codes: IAGP association of genotype and phenotype

Genes annotated directly (1):
- ROBO3 (roundabout guidance receptor 3): IAGP from ClinVar PMID:15105459

Identifier: DOID:12445
Synonyms: palsy of conjugate gaze
Parent terms: is a strabismus
